GO term: mitochondrial tRNA wobble position uridine thiolation
Species: Bos taurus
Database: Gene Ontology annotations
Description: The process in which a uridine residue at position 34 in the anticodon of a mitochondrial tRNA is post-transcriptionally thiolated at the C2 position. This process involves transfer of a sulfur from L-cysteine to position C2 by several steps.
Identifier: GO:1990799
Parent terms: is a tRNA wobble position uridine thiolation; is a mitochondrial tRNA wobble uridine modification; is a mitochondrial tRNA thio-modification
Aspect: biological process
Evidence codes: IBA biological aspect of ancestor

Genes annotated directly (1):
- TRMU (tRNA mitochondrial 2-thiouridylase): involved in, IBA
